methylglyoxal catabolic process
Xenopus laevis, Gene Ontology annotations

The chemical reactions and pathways resulting in the breakdown of methylglyoxal, CH3-CO-CHO, the aldehyde of pyruvic acid.

Identifier: GO:0051596
Synonyms: methylglyoxal breakdown; methylglyoxal catabolism; methylglyoxal degradation
Parent terms: is a methylglyoxal metabolic process; is a ketone catabolic process; is a aldehyde catabolic process; is a cellular detoxification of methylglyoxal
Aspect: biological process
Evidence codes: IEA electronic annotation

Genes annotated directly: acts upstream of or within, IEA (5):
hagh.L, haghl.S, pnkd.S, hagh.S, pnkd.L
